Organism: Gallus gallus
Source: Gene Ontology annotations
Aspect: molecular function
Evidence codes: IBA biological aspect of ancestor; IEA electronic annotation; IGI genetic interaction

Genes annotated directly (5):
- SLC24A4 (solute carrier family 24 member 4): enables, IBA; IEA
- SLC24A1 (solute carrier family 24 member 1): enables, IGI with SLC24A2 (occurs in plasma membrane) PMID:10662833; IBA; IEA
- SLC24A3 (solute carrier family 24 member 3): enables, IBA; IEA
- SLC24A5 (solute carrier family 24 member 5): enables, IBA; IEA
- SLC24A2 (solute carrier family 24 member 2): enables, IGI with SLC24A1 (occurs in plasma membrane) PMID:10662833; IBA; IEA

GO term: calcium, potassium:sodium antiporter activity
Enables the transfer of a solute or solutes from one side of a membrane to the other according to the reaction: Ca2+(in) + K+(in) + Na+(out) = Ca2+(out) + K+(out) + Na+(in).
Identifier: GO:0008273
Parent terms: is a calcium:sodium antiporter activity; is a solute:potassium antiporter activity
